# CAF-1 complex

Organism: Gallus gallus
Source: Gene Ontology annotations
Aspect: cellular component
Evidence codes: IBA biological aspect of ancestor; IEA electronic annotation; ISS sequence or structural similarity

A conserved heterotrimeric protein complex that promotes histone H3 and H4 deposition onto newly synthesized DNA during replication or DNA repair; specifically facilitates replication-dependent nucleosome assembly with the major histone H3 (H3.1). In many species the CAF-1 subunits are designated p150, p60, and p48.

Genes annotated directly (3):
- CHAF1B (chromatin assembly factor 1 subunit B): part of, IBA; IEA; ISS
- RBBP4 (RB binding protein 4, chromatin remodeling factor): part of, IEA; ISS
- CHAF1A (chromatin assembly factor 1 subunit A): part of, IBA; IEA; ISS

Identifier: GO:0033186
Synonyms: chromatin assembly factor 1 complex
Parent terms: is a protein-containing complex
